# L-serine transport

Organism: Arabidopsis thaliana
Source: Gene Ontology annotations
Aspect: biological process
Evidence codes: IEA electronic annotation

The directed movement of L-serine, the L-enantiomer of 2-amino-3-hydroxypropanoic acid, into, out of or within a cell, or between cells, by means of some agent such as a transporter or pore.

Genes annotated directly (1):
- AAP1 (amino acid permease 1): involved in, IEA

Identifier: GO:0015825
Parent terms: is a L-amino acid transport; is a serine transport
